Gene list: PMC5001239-12864 2016 2906 MOESM3 ESM.xls-S5a Up Regulated genes-Gene
Species: Homo sapiens
Database: Enrichr library Rummagene signatures
Study: PMC5001239
Set type: gene sets mined from supplementary tables of open-access papers
Resource: https://rummagene.com/

Labelled up (121):
SSTR1, GDF6, DDX43, CLEC18C, FCGR2C, ZNF91, LEAP2, CLEC18A, ZNF99, PIPOX, KCNMB2, FCGR2B, SLC47A1, CCL3L1, ADAMTSL4, RFLNA, ZNF729, ANXA13, CGREF1, PLEKHG6, RHBDL1, DGKI, UGT2B4, PBX4, NTSR1,
CACNA2D1, UGT2B10, ATP8B3, NMNAT2, AZGP1, NOL4, ARMC3, ASPG, LNP1, TRIM54, GABRB3, ITGB6, UGT2B11, EYA1, ATP13A4, NOG, SLC47A2, SH2D5, GC, KRT86, NEB, FCER1A, SLC17A9, CCL20, FCGR2A,
ZNF107, ZNF208, CARD11, KCNIP2, CCL3L3, PCDH10, PAQR6, DOC2A, AKR7A2, SLC17A3, EGR2, AKR7L, UNC13A, PLCH2, UGT2B15, PKLR, TMEM198, TRIM7, AVPR1B, NHERF4, MMP1, KCNN1, UGT1A6, IL33R, ENKUR,
LOX, FGB, NKAIN1, RGS7, GLTPD2, SLC5A1, CLEC18B, SLC5A9, CES4A, WDR17, UGT2B17, SLC39A14, UGT2B28, KISS1R, SRCIN1, CCL3, AKR7A3, PCDHGA5, ATG9B, ABCC2, VXN, POMK, UGT2B7, FLT3, KIAA0319,
BTBD16, BMP2, HPCAL4, ABHD1, DNAH5, SLC26A9, PTPRN, SLC25A34, FIBCD1, PABPC1L, CCL18, AGMO, PLPP2, NPR3, ARHGAP33, ENTPD8, PCDHB5, HSD17B2, FMO1, RYR2, IL18R1
